Gene list: BL3513 (KDM4A)
Species: Homo sapiens
Database: Harmonizome dataset NURSA Protein Complexes
Set type: protein complex
Association: protein-protein complex associations by identification of protein in complex recovered using IP-MS
Measurement: protein complex by immuno-precipitation followed by mass spectrometry

Genes (355):
ARFGAP2 RFC3 AIP PDS5A HNRNPU TUBB4B CAPG HUWE1 RBBP4 NUP155 FEN1 RIF1 FLNA WDR5 UPF2 RPLP0 RBBP5 RCN1 PLOD3 EIF4A3 PTBP1 HSPA6 HDAC1 PCBP3 CUL4B
ELOB ANKRD62 RFC2 INTS1 PUF60 RPRD2 HDLBP PFKP MATR3 HSPA1A TP53BP1 SPR FUBP1 C17orf75 RPN1 U2AF1 DIAPH3 IPO7 PCBP2 EPRS1 DNM3 RPL7 API5 SCRIB SMCHD1
KIF11 IQGAP3 NPM1 KHSRP DDB1 HSPA5 TKT TOX4 NEK7 CDK2 UNC45A NAB2 GTF2I NUP205 TLN1 ZC3HAV1L FLNB CKAP5 XPO1 DSG1 PATL1 IPO5 KDM4A CHD8 COPB1
CLCF1 ACTL6A DDX46 FAM91A1 DIS3 OXSR1 RIN1 TNPO3 STIP1 DSP ANLN KIFC1 PBRM1 BHLHE40 TUBA3E UVRAG CLTC BAG6 HSPA8 AHSA1 YWHAZ HELLS ADSL TXN CCT2
CTNND1 COPZ1 TUBGCP2 HLTF MACF1 MAD2L1 NELFCD SNRNP200 MYH10 TLK2 RPA2 PSME3 ANXA2 PRPF8 FHL2 TRIP13 RACGAP1 DNM2 KIAA0753 RBM26 HDAC2 HSPD1 CCT7 KIF23 GAPDH
SYMPK OTUD7B RAD50 HNRNPM EIF4A1 TUBB6 XRCC6 PSMD14 NUCLEOLIN ARHGAP1 PSME2 SEPTIN2 C4A YRDC HSPA2 PPP1CB HSP90AB1 PCMT1 KPNB1 CLASP1 IQGAP1 MTA2 FLG2 SMARCB1 MLH1
CCT5 HSPA1B CCAR2 PRPH ANXA7 NUMA1 CCT3 MYH11 CALML5 OPLAH COPG1 RPS8 EFTUD2 ELOC CRBN NUDC RFC4 FHOD1 LIMCH1 NDRG3 HSD17B4 VPS50 PCMTD1 YWHAQ GUSB
YWHAB SRSF7 RPS6KA4 NIBAN2 HNRNPK IRF2BP1 SFPQ CCT6A PCBP1 RAVER1 STAT5B MAGED2 TARDBP HSPA1L PPIE GARS1 ARHGEF2 CCNB1 GATAD2A SRRM1 SEC24C SH3GL1 SHOC2 NELFB MAP2K2
CNOT7 HSPBP1 VAT1 PRDX6 YWHAG TUBA1C EIF4A2 EIF3F UBQLN1 HELZ2 EEF1A2 RAB33B NUP98 RFC5 GCN1 HSP90AA1 PPP2R1A KDM4C WRNIP1 ACTB IPO4 TNPO1 ACTG1 SNRPA1 DIAPH1
VIM GTF2IRD2B SEPTIN9 PRDX1 RUVBL1 AHNAK NR2F6 CTSD TUBB3 FAM120B SMC3 SMC1A RPS3 SMARCA4 NDRG1 TCP1 TUBB7P UMPS CMIP FHL3 UBE2Z EIF4ENIF1 ATXN10 DCTN1 HSPB1
GAPVD1 TIRAP MOB1A DIDO1 TOP2B NACC1 UBA52 FAF1 PDXDC1 CNOT1 VPS52 DDX19A BANP UBE2K CEP97 CNN2 SMC4 ACTG2 SMARCA5 TUBB2A NONO MAP2K1 RCOR1 TBC1D9B DOCK7
FASN TRIM21 MSH6 PIAS1 COPA CCT4 NUP93 DDX17 HCFC1 UBE2T RANBP6 GIGYF2 RBBP7 PDCD6IP SNRPB EFHD1 MYH9 YWHAE UBE2S DDX3Y ENO1 DCD PARP1 CTNNA1 CHD5
CLASP2 LYZ ACACA EHD1 GARIN3 KIF2C KDM4B RPA1 TUBB IQGAP2 GATAD2B IGFBP3 DNM1L HEATR5A DYNC1H1 CAND1 BTAF1 FMNL1 TBL3 TOP2A DDX39A STK25 YKT6 FANCI TRIM28
HPS6 PDCD10 CSE1L IPO9 DDX5 PHGDH USO1 HSP90B1 LMNA EEF1G LDHB TBC1D15 PCMTD2 EIF4G1 RUVBL2 GBF1 GTF3C3 PLEC CCT8 CACYBP SMC2 OTULIN RANGAP1 SMN2 MSH2
TNPO2 DNAAF5 EEF1A1 MAD1L1 COPG2
